# scrotal swelling skin

Organism: Mus musculus
Source: Alliance of Genome Resources curated wild-type expression
Aspect: anatomical structure

Genes expressed here (15):
- Atp1b1 (ATPase, Na+/K+ transporting, beta 1 polypeptide): (TS23, RNA in situ)
- Cebpa (CCAAT/enhancer binding protein alpha): (TS23, RNA in situ)
- Gata3 (GATA binding protein 3): (TS23, RNA in situ)
- Lhx4 (LIM homeobox protein 4): (TS23, RNA in situ)
- Muc15 (mucin 15): (TS23, RNA in situ)
- Ndrg2 (N-myc downstream regulated gene 2): (TS23, RNA in situ)
- Nfib (nuclear factor I/B): (TS23, RNA in situ)
- Nr3c1 (nuclear receptor subfamily 3, group C, member 1): (TS23, RNA in situ)
- Pitx2 (paired-like homeodomain transcription factor 2): (TS23, RNA in situ)
- Rtn2 (reticulon 2 (Z-band associated protein)): (TS23, RNA in situ)
- Rtn4 (reticulon 4): (TS23, RNA in situ)
- Satb1 (special AT-rich sequence binding protein 1): (TS23, RNA in situ)
- Six6 (sine oculis-related homeobox 6): (TS23, RNA in situ)
- Tcf7 (transcription factor 7, T cell specific): (TS23, RNA in situ)
- Usf1 (upstream transcription factor 1): (TS23, RNA in situ)

Identifier: EMAPA:30515
Parent terms: is a male reproductive system epithelium; part of scrotal swelling
